Structure: psoas major
Species: Mus musculus
Database: Alliance of Genome Resources curated wild-type expression
Identifier: EMAPA:18169
Parent terms: is a psoas muscle; part of axial musculature
Aspect: anatomical structure

Genes expressed here (2):
- Pygm (muscle glycogen phosphorylase): (TS23, RNA in situ) PMID:21267068
- Chrng (cholinergic receptor, nicotinic, gamma polypeptide): (TS23, RNA in situ) PMID:21267068
